body weight changes
Homo sapiens, Harmonizome dataset GAD Gene-Disease Associations

disease cluster belonging to disease group metabolic (Genetic Association Database)

Set type: disease
Association: gene-disease associations curated from genetic association studies
Measurement: genetic association by data aggregation from genome-wide association and other genetic association studies

Genes (33):
- ANO3 (anoctamin 3)
- ARFGEF1 (ARF guanine nucleotide exchange factor 1)
- BACE1 (beta-secretase 1)
- CELF6 (CUGBP Elav-like family member 6)
- CNTNAP5 (contactin associated protein family member 5)
- DCC (DCC netrin 1 receptor)
- DEFB112 (defensin beta 112)
- DNAH9 (dynein axonemal heavy chain 9)
- FBN1 (fibrillin 1)
- FRMD6 (FERM domain containing 6)
- GRIA1 (glutamate ionotropic receptor AMPA type subunit 1)
- ITK (IL2 inducible T cell kinase)
- KCNIP4 (potassium voltage-gated channel interacting protein 4)
- KCNS3 (potassium voltage-gated channel modifier subfamily S member 3)
- KLHL29 (kelch like family member 29)
- LEKR1 (leucine, glutamate and lysine rich 1)
- MACROD2 (mono-ADP ribosylhydrolase 2)
- MAGI2 (membrane associated guanylate kinase, WW and PDZ domain containing 2)
- MTMR7 (myotubularin related protein 7)
- NRXN3 (neurexin 3)
- ODAPH (odontogenesis associated phosphoprotein)
- PLCB1 (phospholipase C beta 1)
- RBL2 (RB transcriptional corepressor like 2)
- RSPO2 (R-spondin 2)
- SGCZ (sarcoglycan zeta)
- SLC16A7 (solute carrier family 16 member 7)
- SLC8A1 (solute carrier family 8 member A1)
- STAU2 (staufen double-stranded RNA binding protein 2)
- TMTC1 (transmembrane O-mannosyltransferase targeting cadherins 1)
- TTC3 (tetratricopeptide repeat domain 3)
- UBE2E2 (ubiquitin conjugating enzyme E2 E2)
- VAT1L (vesicle amine transport 1 like)
- WDR45B (WD repeat domain 45B)
